Organism: Homo sapiens
Source: miEAA, MNDR precursor

microRNAs (519):
hsa-mir-7-3, hsa-mir-598, hsa-mir-196a-2, hsa-mir-147a, hsa-mir-502, hsa-mir-320a, hsa-mir-142, hsa-mir-489, hsa-mir-551a, hsa-mir-136, hsa-mir-487a, hsa-mir-497, hsa-mir-125a, hsa-mir-100, hsa-mir-374b, hsa-mir-218-2, hsa-mir-591, hsa-mir-28, hsa-mir-361, hsa-let-7b, hsa-mir-16-2, hsa-mir-376b, hsa-mir-107, hsa-mir-208a, hsa-mir-515-2,
hsa-mir-145, hsa-mir-301a, hsa-mir-106a, hsa-mir-181c, hsa-mir-1915, hsa-mir-138-1, hsa-mir-192, hsa-mir-302f, hsa-mir-34c, hsa-mir-944, hsa-mir-520e, hsa-mir-638, hsa-mir-590, hsa-mir-516a-1, hsa-mir-125b-1, hsa-mir-193a, hsa-mir-636, hsa-mir-659, hsa-mir-378f, hsa-mir-33a, hsa-mir-196b, hsa-mir-513a-2, hsa-mir-552, hsa-mir-766, hsa-mir-1303,
hsa-mir-596, hsa-mir-423, hsa-mir-599, hsa-mir-668, hsa-mir-433, hsa-mir-550a-3, hsa-mir-548a-1, hsa-mir-520b, hsa-mir-30c-2, hsa-mir-933, hsa-mir-425, hsa-mir-454, hsa-mir-146b, hsa-mir-1258, hsa-mir-383, hsa-mir-1249, hsa-mir-329-2, hsa-mir-718, hsa-mir-149, hsa-mir-369, hsa-mir-509-3, hsa-mir-567, hsa-mir-410, hsa-mir-34a, hsa-mir-320b-2,
hsa-mir-660, hsa-mir-3151, hsa-mir-135b, hsa-mir-376c, hsa-mir-572, hsa-mir-212, hsa-mir-525, hsa-mir-204, hsa-mir-548d-2, hsa-mir-378h, hsa-let-7d, hsa-mir-513a-1, hsa-mir-494, hsa-mir-362, hsa-mir-2861, hsa-mir-1-1, hsa-mir-190a, hsa-mir-431, hsa-mir-16-1, hsa-mir-503, hsa-mir-514a-3, hsa-mir-9-2, hsa-mir-346, hsa-mir-941-3, hsa-mir-363,
hsa-mir-378d-2, hsa-mir-20b, hsa-mir-583, hsa-mir-1293, hsa-mir-550b-1, hsa-mir-302b, hsa-mir-512-2, hsa-mir-520c, hsa-mir-378c, hsa-mir-521-2, hsa-mir-539, hsa-mir-1297, hsa-mir-526b, hsa-mir-652, hsa-mir-642a, hsa-mir-449b, hsa-mir-424, hsa-mir-376a-2, hsa-mir-622, hsa-mir-575, hsa-mir-711, hsa-mir-516b-1, hsa-let-7f-1, hsa-mir-153-1, hsa-mir-507,
hsa-let-7c, hsa-mir-182, hsa-mir-640, hsa-mir-519a-1, hsa-mir-550a-1, hsa-mir-378g, hsa-mir-616, hsa-mir-603, hsa-mir-105-2, hsa-mir-152, hsa-mir-92b, hsa-mir-329-1, hsa-mir-491, hsa-mir-1231, hsa-mir-382, hsa-mir-3148, hsa-mir-130a, hsa-mir-617, hsa-mir-629, hsa-mir-155, hsa-mir-27b, hsa-mir-648, hsa-mir-378e, hsa-mir-448, hsa-mir-374a,
hsa-mir-191, hsa-mir-10b, hsa-mir-7-2, hsa-mir-340, hsa-mir-1302-7, hsa-mir-124-2, hsa-mir-519c, hsa-mir-153-2, hsa-mir-1229, hsa-mir-150, hsa-mir-1323, hsa-mir-302d, hsa-mir-200a, hsa-mir-584, hsa-mir-3196, hsa-mir-655, hsa-mir-526a-2, hsa-mir-1273c, hsa-mir-637, hsa-mir-614, hsa-mir-520d, hsa-mir-328, hsa-mir-9-3, hsa-mir-125b-2, hsa-mir-148a,
hsa-mir-621, hsa-mir-521-1, hsa-let-7a-2, hsa-mir-1285-2, hsa-mir-1260a, hsa-mir-532, hsa-mir-33b, hsa-mir-760, hsa-mir-524, hsa-mir-330, hsa-mir-320e, hsa-mir-510, hsa-mir-4257, hsa-mir-3163, hsa-mir-938, hsa-mir-200b, hsa-mir-1296, hsa-mir-320d-2, hsa-mir-93, hsa-mir-320c-1, hsa-mir-4306, hsa-mir-661, hsa-mir-1233-2, hsa-mir-124-1, hsa-mir-103b-2,
hsa-mir-630, hsa-mir-133a-2, hsa-mir-296, hsa-mir-451b, hsa-mir-520f, hsa-mir-593, hsa-mir-632, hsa-mir-197, hsa-mir-24-2, hsa-mir-1228, hsa-mir-1233-1, hsa-mir-193b, hsa-mir-10a, hsa-mir-342, hsa-mir-514a-2, hsa-mir-3179-2, hsa-mir-325, hsa-mir-199a-2, hsa-mir-519b, hsa-mir-942, hsa-mir-519d, hsa-mir-516a-2, hsa-mir-1-2, hsa-mir-550a-2, hsa-mir-181a-2,
hsa-mir-633, hsa-mir-1469, hsa-mir-493, hsa-mir-500b, hsa-mir-335, hsa-mir-647, hsa-mir-31, hsa-mir-200c, hsa-mir-542, hsa-mir-1290, hsa-mir-18b, hsa-mir-139, hsa-mir-297, hsa-mir-642b, hsa-mir-377, hsa-mir-1322, hsa-mir-615, hsa-mir-216b, hsa-mir-345, hsa-mir-601, hsa-mir-367, hsa-mir-29b-2, hsa-mir-135a-1, hsa-mir-199a-1, hsa-mir-1245b,
hsa-mir-323a, hsa-mir-194-1, hsa-mir-188, hsa-mir-140, hsa-mir-302e, hsa-mir-24-1, hsa-mir-214, hsa-mir-3940, hsa-mir-372, hsa-mir-490, hsa-mir-1246, hsa-mir-138-2, hsa-mir-101-1, hsa-mir-210, hsa-mir-602, hsa-mir-450b, hsa-mir-544a, hsa-mir-154, hsa-mir-15b, hsa-mir-198, hsa-mir-570, hsa-mir-452, hsa-mir-520g, hsa-mir-577, hsa-mir-495,
hsa-mir-608, hsa-mir-2110, hsa-mir-132, hsa-mir-3179-1, hsa-mir-320b-1, hsa-mir-1227, hsa-mir-1224, hsa-mir-874, hsa-mir-449a, hsa-mir-499b, hsa-mir-483, hsa-mir-499a, hsa-mir-25, hsa-mir-625, hsa-mir-1181, hsa-mir-885, hsa-mir-639, hsa-mir-130b, hsa-mir-26a-2, hsa-mir-384, hsa-mir-1183, hsa-mir-498, hsa-mir-548c, hsa-mir-574, hsa-mir-17,
hsa-mir-181b-1, hsa-mir-146a, hsa-mir-300, hsa-mir-302c, hsa-mir-571, hsa-mir-195, hsa-mir-422a, hsa-mir-941-4, hsa-mir-320c-2, hsa-mir-144, hsa-mir-624, hsa-mir-449c, hsa-mir-376a-1, hsa-mir-26a-1, hsa-mir-302a, hsa-mir-29a, hsa-mir-186, hsa-mir-767, hsa-mir-518e, hsa-mir-103b-1, hsa-mir-595, hsa-mir-513c, hsa-mir-141, hsa-mir-30c-1, hsa-mir-128-1,
hsa-mir-365b, hsa-mir-526a-1, hsa-mir-222, hsa-mir-523, hsa-mir-99a, hsa-mir-657, hsa-mir-205, hsa-mir-1285-1, hsa-mir-331, hsa-mir-512-1, hsa-mir-564, hsa-mir-504, hsa-mir-323b, hsa-mir-569, hsa-mir-184, hsa-mir-148b, hsa-mir-223, hsa-mir-663a, hsa-let-7f-2, hsa-mir-518c, hsa-mir-650, hsa-mir-378d-1, hsa-mir-202, hsa-mir-105-1, hsa-mir-1275,
hsa-mir-1305, hsa-mir-548a-2, hsa-mir-2355, hsa-mir-488, hsa-mir-185, hsa-mir-544b, hsa-mir-520h, hsa-mir-181a-1, hsa-mir-217, hsa-mir-196a-1, hsa-mir-92a-2, hsa-mir-941-1, hsa-mir-15a, hsa-mir-92a-1, hsa-mir-671, hsa-mir-208b, hsa-mir-1302-6, hsa-mir-215, hsa-mir-1302-8, hsa-mir-484, hsa-mir-1299, hsa-mir-211, hsa-let-7g, hsa-mir-129-2, hsa-mir-371a,
hsa-mir-708, hsa-mir-1202, hsa-mir-517c, hsa-mir-561, hsa-mir-23b, hsa-mir-1234, hsa-mir-1207, hsa-mir-501, hsa-mir-411, hsa-mir-106b, hsa-mir-30e, hsa-mir-299, hsa-mir-96, hsa-mir-151b, hsa-mir-646, hsa-mir-744, hsa-mir-517a, hsa-mir-432, hsa-mir-147b, hsa-mir-548a-3, hsa-mir-124-3, hsa-mir-1302-2, hsa-mir-373, hsa-mir-181b-2, hsa-mir-1909,
hsa-let-7a-1, hsa-mir-338, hsa-mir-487b, hsa-mir-126, hsa-mir-658, hsa-mir-23a, hsa-mir-612, hsa-mir-30d, hsa-mir-7-1, hsa-mir-527, hsa-mir-34b, hsa-mir-221, hsa-mir-455, hsa-mir-101-2, hsa-mir-519a-2, hsa-mir-26b, hsa-mir-194-2, hsa-mir-128-2, hsa-mir-1302-1, hsa-mir-518f, hsa-mir-375, hsa-mir-32, hsa-mir-3130-2, hsa-mir-628, hsa-mir-1245a,
hsa-mir-500a, hsa-mir-29c, hsa-mir-378a, hsa-mir-301b, hsa-mir-30a, hsa-mir-19b-1, hsa-mir-95, hsa-mir-509-2, hsa-mir-1271, hsa-mir-1286, hsa-mir-103a-2, hsa-mir-1827, hsa-mir-1301, hsa-mir-765, hsa-mir-520a, hsa-mir-320d-1, hsa-mir-30b, hsa-mir-519e, hsa-mir-3130-1, hsa-mir-550b-2, hsa-mir-199b, hsa-mir-379, hsa-mir-515-1, hsa-let-7i, hsa-mir-337,
hsa-mir-151a, hsa-mir-548d-1, hsa-mir-216a, hsa-mir-29b-1, hsa-mir-324, hsa-mir-605, hsa-mir-485, hsa-mir-133a-1, hsa-mir-663b, hsa-mir-675, hsa-mir-758, hsa-mir-181d, hsa-mir-370, hsa-mir-1471, hsa-mir-21, hsa-mir-518a-2, hsa-mir-508, hsa-mir-19b-2, hsa-mir-143, hsa-mir-873, hsa-mir-129-1, hsa-mir-1256, hsa-mir-381, hsa-mir-522, hsa-mir-922,
hsa-mir-1302-3, hsa-mir-518a-1, hsa-mir-557, hsa-mir-1302-4, hsa-mir-190b, hsa-let-7a-3, hsa-mir-137, hsa-mir-509-1, hsa-mir-339, hsa-mir-548b, hsa-mir-505, hsa-mir-9-1, hsa-mir-378b, hsa-mir-1266, hsa-mir-450a-2, hsa-mir-3186, hsa-mir-187, hsa-mir-1302-5, hsa-mir-378i, hsa-mir-518b, hsa-mir-492, hsa-mir-3179-3, hsa-mir-134, hsa-mir-513b, hsa-mir-183,
hsa-mir-451a, hsa-mir-218-1, hsa-mir-98, hsa-mir-18a, hsa-mir-365a, hsa-mir-127, hsa-mir-610, hsa-mir-20a, hsa-mir-135a-2, hsa-mir-409, hsa-mir-99b, hsa-mir-450a-1, hsa-mir-516b-2, hsa-mir-506, hsa-mir-122, hsa-mir-27a, hsa-mir-22, hsa-mir-103a-1, hsa-mir-514a-1

microRNA set: Thyroid cancer
